Organism: Danio rerio
Source: Gene Ontology annotations
Aspect: molecular function
Evidence codes: IBA biological aspect of ancestor; IEA electronic annotation

Genes annotated directly (1):
- trmu (tRNA 5-methylaminomethyl-2-thiouridylate methyltransferase): enables, IEA; IBA

GO term: tRNA-5-taurinomethyluridine 2-sulfurtransferase activity
Catalysis of 5-taurinomethyluridine in tRNA + a [protein]-S-sulfanylcysteine + ATP + a reduced electron acceptor = a 5-taurinomethyl-2-thiouridine in tRNA + a [protein]-L-cysteine + AMP + an oxidized electron acceptor + diphosphate + H+.
Identifier: GO:0061708
Parent terms: is a sulfurtransferase activity; is a catalytic activity, acting on a tRNA
